Organism: Mus musculus
Source: miEAA, GO Annotations indirect mature

microRNAs (9):
mmu-miR-669n mmu-miR-1903 mmu-miR-377-3p mmu-miR-1942 mmu-miR-133a-3p mmu-miR-491-5p mmu-miR-3059-5p mmu-miR-342-3p mmu-miR-5129-5p

microRNA set: positive regulation of syncytium formation by plasma membrane fusion (GO:0060143)
